# chemical compound accumulation: decreased (myo-inositol hexakisphosphate)

Organism: Saccharomyces cerevisiae S288C
Source: Saccharomyces Genome Database phenotype annotations

Genes whose perturbation gives this phenotype (5):
- KCS1 (inositol polyphosphate kinase KCS1): null, classical genetics PMID:12391334
- SIW14 (putative tyrosine protein phosphatase SIW14): null, homozygous diploid, low nitrogen (SLAD), reduced reservoir of InsP6 relative to wt under conditions of low nitrogen availability PMID:29939992
- VIP1 (inositol polyphosphate kinase VIP1): null, classical genetics, InsP6 is decreased in the null mutant PMID:41212925
- ARG82 (inositol polyphosphate multikinase): null, classical genetics PMID:10720331; null, classical genetics PMID:10683435; null, classical genetics PMID:12391334
- DDP1 (polyphosphatase DDP1): null, homozygous diploid, low nitrogen (SLAD), reduced reservoir of InsP6 relative to wt under conditions of low nitrogen availability PMID:29939992

Parent terms: is a chemical compound accumulation: decreased
